decreased spermatid number
Mus musculus, Mouse Genome Informatics, Mammalian Phenotype annotations of single-gene genotypes

reduced numbers of spermatids

Identifier: MP:0014633
Synonyms: reduced spermatid numbers
Parent terms: is a decreased male germ cell number; is a abnormal spermatid morphology
Child terms with annotated genes: decreased round spermatid number (23); decreased elongated spermatid number (49)

Genes whose perturbation gives this phenotype (46):
- Agpat1 (1-acylglycerol-3-phosphate O-acyltransferase 1): Agpat1<tm1Garg>/Agpat1<tm1Garg> PMID:28973305
- Amph (amphiphysin): Amph<tm1Pdc>/Amph<tm1Pdc> PMID:17785912
- Atm (ataxia telangiectasia mutated): Atm<tm1Mfl>/Atm<tm1Mfl> PMID:11389091
- Brme1 (break repair meiotic recombinase recruitment factor 1): Brme1<em1Zhal>/Brme1<em1Zhal> PMID:32463460
- Camk4 (calcium/calmodulin-dependent protein kinase IV): Camk4<tm1Arm>/Camk4<tm1Arm> PMID:10932193
- Cep63 (centrosomal protein 63): Cep63<Gt(EUCE0251h11)Hmgu>/Cep63<Gt(EUCE0251h11)Hmgu> PMID:26158450
- Cntd1 (cyclin N-terminal domain containing 1): Cntd1<tm1e.1(KOMP)Wtsi>/Cntd1<tm1e.1(KOMP)Wtsi> PMID:24891606
- Cyp19a1 (cytochrome P450, family 19, subfamily a, polypeptide 1): Cyp19a1<tm1Esi>/Cyp19a1<tm1Esi> PMID:10393934
- Ddr2 (discoidin domain receptor family, member 2): Ddr2<slie>/Ddr2<slie> PMID:18483174
- Dhh (desert hedgehog): Dhh<tm1Amc>/Dhh<tm1Amc> PMID:8805249
- Dmrtc2 (doublesex and mab-3 related transcription factor like family C2): Dmrtc2<tm1(cre)Knis>/Dmrtc2<tm1(cre)Knis> PMID:17098235; Dmrtc2<tm1.2Zark>/Dmrtc2<tm1.2Zark> PMID:17447844
- Eif2s3y (eukaryotic translation initiation factor 2, subunit 3, structural gene Y-linked): X/Eif2s3y<em2Asah> PMID:25579647
- Ewsr1 (Ewing sarcoma breakpoint region 1): Ewsr1<tm1Sblee>/Ewsr1<tm1Sblee> PMID:17415412
- Fshr (follicle stimulating hormone receptor): Fshr<tm1Saco>/Fshr<tm1Saco> PMID:10775161
- Fsip1 (fibrous sheath-interacting protein 1): Fsip1<em1Nali>/Fsip1<em1Nali> PMID:33901807
- Ggnbp2 (gametogenetin binding protein 2): Ggnbp2<Gt(IST12476F10)Tigm>/Ggnbp2<Gt(IST12476F10)Tigm> PMID:28823874
- Hspbp1 (HSPA (heat shock 70kDa) binding protein, cytoplasmic cochaperone 1): Hspbp1<tm1Jhoh>/Hspbp1<tm1Jhoh> PMID:24899640
- Insl3 (insulin-like 3): Insl3<tm1Par>/Insl3<tm1Par> PMID:10391220
- Katnal1 (katanin p60 subunit A-like 1): Katnal1<1H>/Katnal1<1H> PMID:22654668
- Katnb1 (katanin p80 (WD40-containing) subunit B 1): Katnb1<taily>/Katnb1<taily> PMID:22654669
- Kiss1 (KiSS-1 metastasis-suppressor): Kiss1<tm1Rla>/Kiss1<tm1Rla> PMID:17595229
- Kiss1r (KISS1 receptor): Kiss1r<tm1Coll>/Kiss1r<tm1Coll> PMID:14573733; Kiss1r<tm1Rla>/Kiss1r<tm1Rla> PMID:17595229
- Lama2 (laminin, alpha 2): Lama2<tm1Stk>/Lama2<tm1Stk> PMID:16127160
- Mcph1 (microcephaly, primary autosomal recessive 1): Mcph1<tm1.2Kali>/Mcph1<tm1.2Kali> PMID:20107607
- Mkrn2 (makorin, ring finger protein, 2): Mkrn2<tm1.1Bhj>/Mkrn2<tm1.1Bhj> PMID:28008940
- olt (oligotriche): olt/olt PMID:1399832
- Pld6 (phospholipase D family member 6): Pld6<tm1.1Hsas>/Pld6<tm1.1Hsas> PMID:21397847
- Psma8 (proteasome subunit alpha 8): Psma8<em1Yuc>/Psma8<em1Yuc> PMID:31358751
- Pth2 (parathyroid hormone 2): Pth2<tm1Vlcg>/Pth2<tm1Vlcg> PMID:18483145
- Ranbp9 (RAN binding protein 9): Ranbp9<Gt(RHA056)Byg>/Ranbp9<Gt(RHA056)Byg> PMID:21561988
- Rbmxl2 (RNA binding motif protein, X-linked-like 2): Rbmxl2<tm1.2Dell>/Rbmxl2<tm1.2Dell> PMID:30674417
- Sbf1 (SET binding factor 1): Sbf1<tm1Mlc>/Sbf1<tm1Mlc> PMID:11994405
- Sgpl1 (sphingosine phosphate lyase 1): Sgpl1<Gt(ROSA)78Sor>/Sgpl1<Gt(ROSA)78Sor> PMID:19056881
- Sirt1 (sirtuin 1): Sirt1<tm1Mcby>/Sirt1<tm1Mcby> PMID:18987333
- Slc19a2 (solute carrier family 19 (thiamine transporter), member 2): Slc19a2<tm1Gelb>/Slc19a2<tm1Gelb> PMID:14738878
- Spata20 (spermatogenesis associated 20): Spata20<Tn(pb-Act-RFP)1.1Zhu>/Spata20<Tn(pb-Act-RFP)1.1Zhu> PMID:29247744
- Spata22 (spermatogenesis associated 22): Spata22<repro42>/Spata22<repro42> PMID:22011390
- Spdya (speedy/RINGO cell cycle regulator family, member A): Spdya<tm1.1Klad>/Spdya<tm1.1Klad> PMID:28031483
- Spo11 (SPO11 initiator of meiotic double stranded breaks): Spo11<tm1Mjn>/Spo11<tm1Mjn> PMID:11106739
- Styx (serine/threonine/tyrosine interaction protein): Styx<tm1Jedi>/Styx<tm1Jedi> PMID:11842224
- Tasp1 (taspase, threonine aspartase 1): Tasp1<tm1.1Jjdh>/Tasp1<tm1.1Jjdh> PMID:24176642
- Tdrd12 (tudor domain containing 12): Tdrd12<repro23>/Tdrd12<repro23> PMID:19897936
- Usp1 (ubiquitin specific peptidase 1): Usp1<tm1.1Ada>/Usp1<tm1.1Ada> PMID:19217432
- Vrk1 (vaccinia related kinase 1): Vrk1<Gt(RRR178)Byg>/Vrk1<Gt(RRR178)Byg> PMID:19696012
- Zc3hc1 (zinc finger, C3HC type 1): Zc3hc1<tm1.2Jduy>/Zc3hc1<tm1.2Jduy> PMID:22696294
- Zmym3 (zinc finger, MYM-type 3): Zmym3<em1Hncs>/Zmym3<em1Hncs> PMID:28661483

Further genes annotated to more specific terms (49):
Kctd19, Mov10l1, Ddias, Npepps, Kcng4, Ppp1cc, Acvr2a, Hspa4, Dnaja1, Gmnc, Dynlt2b, Brdt, Sox30, Rfx2, Cfap58, Map2, Orai1, Acox1, Cib4, Cadm1, Poc1b, Sgo2a, Drc7, Terc, Bscl2,
Sppl2c, Wfdc15a, Tbpl1, Agbl5, Kdm3a, Btbd18, Ip6k1, Gtf2a1, Adad2, Fshb, Tsc22d3, Kpna6, Lipe, Cnot7, Spag4, repro21, Prdm9, H3f4, Rnf216, Sox8, Lhb, Ghr, Fbxo24, Sec23ip
